embryonic visceral endoderm
Mus musculus, Alliance of Genome Resources curated wild-type expression

Identifier: EMAPA:38133
Parent terms: is a embryo endoderm; part of primitive endoderm
Child terms with annotated genes: embryonic posterior visceral endoderm (1)
Aspect: anatomical structure

Genes expressed here (32):
- Hhex (hematopoietically expressed homeobox): (TS08, RNA in situ) PMID:9598343; (TS07, RNA in situ) PMID:9598343; 1 more
- Prkcz (protein kinase C, zeta): (TS07, immunohistochemistry) PMID:34588579
- Fn1 (fibronectin 1): (TS08, immunohistochemistry) PMID:23715551
- Otx2 (orthodenticle homeobox 2): (TS07, immunohistochemistry) PMID:38871742; (TS07, immunohistochemistry) PMID:37871215
- Dmbt1 (deleted in malignant brain tumors 1): (TS07, knock-in reporter) PMID:15452149
- Rab7 (RAB7, member RAS oncogene family): (TS07, immunohistochemistry) PMID:34588579
- Snx1 (sorting nexin 1): (TS07, immunohistochemistry) PMID:34588579
- Sparc (secreted acidic cysteine rich glycoprotein): (TS08, immunohistochemistry) PMID:23715551
- Afp (alpha fetoprotein): (TS07, RNA in situ) PMID:20346354
- Slc34a2 (solute carrier family 34 (sodium phosphate), member 2): (TS12, RNA in situ) PMID:19233126
- Cer1 (cerberus 1, DAN family BMP antagonist): (TS09, RNA in situ) PMID:9598343; (TS08, RNA in situ) PMID:9598343
- Col1a1 (collagen, type I, alpha 1): (TS08, immunohistochemistry) PMID:23715551
- Sox17 (SRY (sex determining region Y)-box 17): (TS11, immunohistochemistry) PMID:23824574; (TS11, immunohistochemistry) PMID:35113719; 5 more
- Stx7 (syntaxin 7): (TS07, immunohistochemistry) PMID:34588579
- Gata6 (GATA binding protein 6): (TS07, immunohistochemistry) PMID:34588579
- Mixl1 (Mix paired-like homeobox): (TS10, immunohistochemistry) PMID:24632399; (TS11, immunohistochemistry) PMID:24632399
- Hesx1 (homeobox gene expressed in ES cells): (TS11, RNA in situ) PMID:9598343; (TS09, RNA in situ) PMID:9598343; 1 more
- Col1a2 (collagen, type I, alpha 2): (TS08, immunohistochemistry) PMID:23715551
- Aff1 (AF4/FMR2 family, member 1): (TS11, RNA in situ) PMID:9365243
- Furin (furin, paired basic amino acid cleaving enzyme): (TS09, RNA in situ) PMID:18781635
- Cdh1 (cadherin 1): (TS11, immunohistochemistry) PMID:23824574
- Lamp2 (lysosomal-associated membrane protein 2): (TS07, immunohistochemistry) PMID:34588579
- Eomes (eomesodermin): (TS07, immunohistochemistry) PMID:37871215; (TS11, knock-in reporter) PMID:33199445
- Nhlrc2 (NHL repeat containing 2): (TS11, knock-in reporter) PMID:35258166
- Rab4a (RAB4A, member RAS oncogene family): (TS07, immunohistochemistry) PMID:34588579
- Sall4 (spalt like transcription factor 4): (TS11, knock-in reporter) PMID:18781635
- Rab11a (RAB11A, member RAS oncogene family): (TS07, immunohistochemistry) PMID:34588579
- Atp6v0c (ATPase, H+ transporting, lysosomal V0 subunit C): (TS07, immunohistochemistry) PMID:34588579
- Lhx1 (LIM homeobox protein 1): (TS07, RNA in situ) PMID:20346354
- Foxa2 (forkhead box A2): (TS09, immunohistochemistry) PMID:23824574
- Ctnnb1 (catenin beta 1): (TS09, immunohistochemistry) PMID:23824574; (TS10, immunohistochemistry) PMID:23824574; 1 more
- Gata4 (GATA binding protein 4): (TS07, immunohistochemistry) PMID:24168030
